Curated Gene Ontology annotations of one organism
Evidence codes: ISS sequence or structural similarity

mitochondrial inner membrane (cellular component, GO:0005743)
- MT-CYB (Cytochrome b): located in, ISS

Organism: Myoictis melas
